# L-phenylalanine degradation I (aerobic)

Organism: Homo sapiens
Source: Biocyc, Enrichment Map gene sets

Genes (1):
- PAH (phenylalanine hydroxylase)

Identifier: PHENYLALANINE-DEG1-PWY
